Organism: Drosophila melanogaster
Source: Alliance of Genome Resources curated wild-type expression

Genes expressed here (1):
- fru (fruitless): (adult stage, in situ reporter) PMID:24440391; (adult stage, in situ reporter) PMID:20832311; 1 more

Structure: adult fruitless aSP-l neuron
Adult fruitless neuron that develops from neuroblast SLPav2 (Ito et al., 2013; Yu et al., 2013). It has its cell body located anteroventral to the lateral horn, almost on the surface of the ventrolateral protocerebrum (Yu et al., 2010). The neurite makes a distinct turn, travels on the surface of the neuropil around the lateral horn to the posterior superior lateral protocerebrum to form broad superficial web-like arborizations in the posterior superior medial protocerebrum (PSMP) (Yu et al., 2010). It also crosses the midline and arborizes in a small region at the medial end of the contralateral PSMP (Yu et al,. 2010). There are approximately 24 of these cells per hemisphere (Cachero et al., 2010).
Identifier: FBbt:00110471
Synonyms: adult fruitless aSP7 neuron; fru-aSP-l
Parent terms: is a supraesophageal ganglion neuron; is a fruitless expressing neuron; is a adult SLPav2 lineage neuron
